# familial hemophagocytic lymphohistiocytosis 2

Organism: Xenopus laevis
Source: Alliance of Genome Resources disease annotations
Evidence codes: IEA electronic annotation

A hemophagocytic lymphohistiocytosis that has material basis in an autosomal recessive mutation of the PRF1 gene on chromosome 10q22.1.

Associated genes (1):
- prf1.L (perforin 1 L homeolog): implicated via orthology, IEA based on PRF1 (Hsa)

Identifier: DOID:0110922
Synonyms: FHL2; HLH2; HPLH2
Parent terms: is a autosomal recessive disease; is a Familial Hemophagocytic Lymphohistiocytoses
